18304324-GeneList
Homo sapiens, Harmonizome dataset GeneSigDB Published Gene Signatures

Study: PMID:18304324
Link: http://genesigdb.org/genesigdb/signaturedetail.jsp?signatureId=18304324-GeneList
Set type: PubMedID
Association: gene-PubMedID associations by PubMedID of publication reporting gene signature
Measurement: association by data aggregation

Genes (108):
CBX3, DBF4, CGRRF1, IGHA1, ANO10, PEA15, ALPL, NPAT, PLVAP, CD28, CREM, DNAJC16, ARHGAP15, NFYC, CDKN3, MEX3D, CTSZ, GINS2, STX4, EEF1E1, MAD2L1, SELE, LARP4B, PTPN6, SFI1,
PRRG3, ZBTB11, MELK, RNF208, ANKS1A, MRE11, ASPM, CENPN, TXNIP, RPL26P30, CCNE2, KIF14, IFIT5, SF3B1, ACBD3, INPP5D, RACGAP1, MKI67, LARP1, SNX2, POLR1G, COG8, CAND1, NUS1, ADCY9,
RAB3IL1, ESPL1, AP2A2, LAMP1, SNAI2, DDX31, DHFR, LDLRAD4, TFB1M, MARCHF8, TMPRSS6, IPO8, BARX2, CHMP5, SNRNP70, CRYAA, CDK1, IGHV3-9, TIMM17A, APOL6, STK16, CSF1, ZC3H7B, FANCI, SCAMP2,
GIMAP5, NEK2, SHCBP1, AURKA, RRM2, HTATSF1, PRC1, IGHG1, ZCCHC10, DLGAP5, PRRC2A, ECHDC3, CENPU, LST1, KLHL20, STAT5A, NOC2L, PIP5K1A, IGLJ3, DSN1, ORC6, MRPS31, DIPK1A, EML2, AHCYL1,
HIRA, HJURP, DESI1, FKBP1A, SRPRA, TREX1, KCTD12, HSPA1B
